Organism: Xenopus tropicalis
Source: Alliance of Genome Resources disease annotations
Evidence codes: IEA electronic annotation

Associated genes (1):
- mecp2 (methyl-CpG binding protein 2): implicated via orthology, IEA based on MECP2 (Hsa)

Disease: syndromic X-linked intellectual disability Lubs type
A syndromic X-linked intellectual disability characterized by moderate to profound intellectual disability, infantile hypotonia, mild dysmorphic features, poor speech development, autistic features, seizures, progressive spasticity, and recurrent infections in males that has material basis in duplication or triplication of the MECP2 gene on chromosome Xq28.
Identifier: DOID:0060799
Synonyms: Lubs X-linked mental retardation syndrome; MECP2 duplication syndrome; MRXSL; syndromic X-linked intellectual developmental disorder, Lubs type; syndromic X-linked mental retardation, Lubs type; trisomy Xq28
Parent terms: is a syndromic X-linked intellectual disability; is a chromosomal duplication syndrome; is a gene duplication disease
